Ephb3
Mus musculus, miEAA, miRTarBase mature

microRNAs (20):
mmu-let-7b-5p mmu-miR-149-5p mmu-miR-1b-5p mmu-miR-297b-3p mmu-miR-3064-5p mmu-miR-3085-3p mmu-miR-326-3p mmu-miR-330-5p mmu-miR-377-3p mmu-miR-452-3p mmu-miR-466a-3p mmu-miR-466b-3p mmu-miR-466c-3p mmu-miR-466d-3p mmu-miR-466e-3p mmu-miR-466m-3p mmu-miR-466o-3p mmu-miR-466p-3p mmu-miR-467g mmu-miR-760-3p
